Organism: Homo sapiens
Source: Biocyc, Enrichment Map gene sets

Genes (3):
- ACOT8 (acyl-CoA thioesterase 8)
- ACOT7 (acyl-CoA thioesterase 7)
- ACOT9 (acyl-CoA thioesterase 9)

Pathway: acyl-CoA hydrolysis
Identifier: PWY-5148
